# Tead4 (TEA domain family member 4) (part 4 of 5)

Organism: Mus musculus
Source: UniBind robust binding sites
Method: ChIP-seq peaks with a well-placed motif match, within 1000 bases of a transcription start site; from most of the collection's experiments

Genes with a site, most supported first, continued:
Ptpn9 Man2c1 Man2c1os Neil1 Prmt2ip Scamp5 Ulk3 Tbc1d21 1700072B07Rik Neo1 Bbs4 Gm33180 Hexa Uaca Rplp1 ENSMUSG00000111232 Fem1b ENSMUSG00000094201 Smad3 Lctl Rpl4 Zwilch Uchl4 Dennd4a Dpp8
Parp16 ENSMUSG00000095738 Gm16218 Aph1b Mir190a Tln2 Anxa2 Bnip2 Ccnb2 Lipc Gm38111 Gm37581 4930509E16Rik Rfx7 Gm23057 Rab27a Unc13c Gnb5 ENSMUSG00000111348 Leo1 Bmp5 Cilk1 ENSMUSG00000065037 Slc17a5 Htr1b
Irak1bp1 Phip ENSMUSG00000111774 Gm27216 Cep162 Syncrip 4930524O08Rik ENSMUSG00000111666 Plscr1 Plscr4 Gm37805 Pls1 Rnf7 ENSMUSG00000102097 Spsb4 Rbp1 Mrps22 Pik3cb Dbr1 Gm5627 Trf Inhca Tmem108 Aste1 Nek11
Acy1 Abhd14b Abhd14a Manf ENSMUSG00000090207 Gm17040 Hyal1 Rbm6 1700102P08Rik Mir425 Gm24259 Shisa5 Ccdc51 Tma7 Plxnb1 Spink8 Cdc25a Gm10030 Rtp3 Ccrl2 Dclk3 Gm36251 Stt3b Xylb Gorasp1
Ttc21a Csrnp1 Gm47095 Sec22c Ss18l2 Cyp8b1 Gask1a Mir138-1 Gm47135 Exosc7 Zdhhc3 Lars2 Lztfl1 Cxcr6 ENSMUSG00000111194 Tfe3 Rbm3 Rbm3os Tbc1d25 AA414768 Cask Maob Fundc1 Gm14636 Timp1
Uxt A230072C01Rik Zfp182 Slc6a14 ENSMUSG00000088701 Wdr44 Lonrf3 Slc25a5 Ndufa1 Rnf113a1 Rbmx2 Enox2 Cd40lg Eola1 F8a Renbp Fam3a Gm14748 Dmd Pcyt1b Pdk3 Efnb1 Dlg3 Snx12 Foxo4
Ercc6l Gm14860 Atp7a Nap1l3 Gla Hnrnph2 Gprasp1 Armcx5 Tceal9 4930513O06Rik Serpina7 Rnf128 Tbc1d8b Tsc22d3 Col4a5 Il13ra2 Apex2 Pfkfb1 Ribc1 Smc1a Kdm5c Rragb Gm25895 Sat1 Klhl34
Bclaf3 Adgrg2 ENSMUSG00000080394 Gm23786 Rbbp7 Pir Vegfd Fancb Mospd2 Gemin8 Gm15261 Kdm5d Eif2s3y Gm6123 ENSMUSG00000093015 Alkal1 Pcmtd1 Rrs1 Tcf24 Gm15818 Prex2 Gm29663 ENSMUSG00000069620 Gm38319 Xkr9
Gm36947 Msc ENSMUSG00000054493 Gm5828 Gm17837 Gm24075 Pkhd1 Mir206 Lincmd1 Tram2 Gm4956 Gm7658 Rims1 Mir30c-2 Gm27028 Smap1 ENSMUSG00000101514 Ptp4a1 Gm38173 Bag2 Zfp451 Cfc1 Gm28415 Gm37146 Gm37335
Mir6898 Kansl3 Lman2l Cnnm3 Gm38033 Tmem131 Vwa3b Rev1 Aff3 ENSMUSG00000103531 ENSMUSG00000091937 ENSMUSG00000102985 Il1r2 Gm38070 Il1rl2 Il1rl1 Il18rap Pou3f3 ENSMUSG00000060424 Gm20646 Gm26352 Mettl21c Tex30 Poglut2 Bivm
Wdr75 Gm28906 ENSMUSG00000084817 ENSMUSG00000098549 Slc40a1 Slc39a10 ENSMUSG00000101702 Gm37535 Mfsd6 Inpp1 Gm16107 Mstn Asnsd1 Gm28551 Asdurf Hecw2 Coq10b ENSMUSG00000103030 Hspd1 Hspe1 Mars2 ENSMUSG00000104310 Spats2l Kctd18 Aox3
Bzw1 Gm19125 Gm29016 Gm37737 Gm28411 ENSMUSG00000089093 Gm26287 Gm37531 Raph1 ENSMUSG00000101188 Rpl18-ps1 ENSMUSG00000085842 ENSMUSG00000100811 Snora41 Gm26457 ENSMUSG00000105060 Fastkd2 Mdh1b ENSMUSG00000044689 Ccnyl1 2810408I11Rik ENSMUSG00000102140 D630023F18Rik Gm28925 Gm28926
Kansl1l Gm38218 Vwc2l Atic Fn1 ENSMUSG00000094050 Igfbp2 ENSMUSG00000100444 Gm28364 Gm29358 Gm37931 Catip Nhej1 Tuba4a Dnajb2 Dnpep Obsl1 Epha4 Gm28386 Gm29187 ENSMUSG00000101483 Mff ENSMUSG00000097564 Gm37738 Gm16038
Mir8096 Snora75 ENSMUSG00000064696 Mir3535 Nucleolin ENSMUSG00000073627 Pde6d Dis3l2 Gm6136 Gm37967 Ugt1a7c Gm15368 Trpm8 Glrp1 Sh3bp4 ENSMUSG00000101662 Gm28721 Lrrfip1 Ube2f ENSMUSG00000100253 Gpc1 Rnpepl1 5033417F24Rik Gm28086 Stk25
Gm28536 Fam174a Gm23965 Gm17634 Gm37779 Zcchc2 Gm7160 ENSMUSG00000100247 ENSMUSG00000054006 Serpinb5 Serpinb10 Serpinb8 Gm29658 Gm37174 Htr5b Gpr39 Ccnt2 2900009J06Rik ENSMUSG00000099760 Cxcr4 Cd55 ENSMUSG00000085526 ENSMUSG00000100257 Gm37163 Gm28857
Gm28856 Gm37084 Dyrk3 Srgap2 Fam72a Pm20d1 Cdk18 Gm29629 Blacat1 Klhdc8a Gm28040 Golt1a Kiss1 Atp2b4 Gm15851 Optc Tmem183a Rabif Gm4204 Csrp1 Gm26568 Gpr25 Gm26781 Gm37799 Gm37099
ENSMUSG00000104145 Gm5833 Zbtb41 Aspm ENSMUSG00000093879 Cdc73 Brinp3 Gm29514 Gm29020 Rbm3-ps Prg4 Gm29188 Swt1 Trmt1l Edem3 2810414N06Rik Tsen15 Colgalt2 Smg7 Lamc2 Shcbp1l Rgs8 Gm29529 C230024C17Rik Rgs16
Rgsl1 Teddm1a Gm38352 Gm28286 Tor1aip1 Rpl35rt ENSMUSG00000101523 Angptl1 Gm28693 Gm37578 ENSMUSG00000049881 Cop1 Rabgap1l Gm38060 Prdx6 Tnfsf4 Suco Mir214 Fmo4 ENSMUSG00000092188 Scyl3 Ccdc181 Gm32391 ENSMUSG00000103383 Gm37184
Gm38190 Adcy10 Gm18407 ENSMUSG00000105249 ENSMUSG00000103242 Creg1 Styxl2 Ildr2 ENSMUSG00000084093 Uck2 ENSMUSG00000102909 Gm15852 Tomm40l Apoa2 Klhdc9 Tstd1 ENSMUSG00000091993 Pex19 Pea15a Gm37950 ENSMUSG00000104351 Dusp23 Apcs Gm26077 Grem2
Kmo ENSMUSG00000102432 Adss2 Gm31728 Lin9 Mixl1 Acbd3 Pycr2 Tmem63a Enah Trp53bp2 ENSMUSG00000073482 ENSMUSG00000102234 Aida Brox Gm38108 Dusp10 ENSMUSG00000103478 ENSMUSG00000103942 Bpnt1 5033404E19Rik 1700023G09Rik Esrrg Gm28172 Prox1
Prox1os ENSMUSG00000102915 Gm10516 Gm37055 Hhat Mir205 Plxna2 Gm32250 ENSMUSG00000103867 Gm37027 Cr1l Cr2 Rmnd1 Syne1 ENSMUSG00000096553 Ginm1 B430219N15Rik Gm26674 Gm48728 Gm5177 Epm2a Plagl1 ENSMUSG00000098635 Aig1 Gm48843
Gm37299 ENSMUSG00000111888 Gm9535 Gm20655 Heca ENSMUSG00000091367 Gm48546 Il22ra2 Map7 ENSMUSG00000092051 Gm26577 4930455C13Rik ENSMUSG00000097107 E030030I06Rik Gm5421 Mir7663 LOC139637970 Vnn3 Taar1 Taar3 Gm15271 ENSMUSG00000087400 Med23 Smlr1 Gm29571
ENSMUSG00000112808 L3mbtl3 Gm48084 Gm30228 Gm47834 Gm9824 Gm24286 Cenpw Trmt11 Ncoa7 Gm47844 Sult3a2 Zup1 Calhm6 Tspyl1 Nt5dc1 Hdac2 Marcks Gm48197 ENSMUSG00000085799 ENSMUSG00000111358 Rev3l ENSMUSG00000038491 ENSMUSG00000090708 Cep57l1
Afg1l Snx3 9030612E09Rik Gm47857 Rps19-ps11 ENSMUSG00000111377 Mir1929 Prdm1 Gm47392 ENSMUSG00000077082 Gm26016 Gm47580 Cep85l Gm47641 Gm20597 Msl3l2 Serinc1 Chst3 Eif4ebp2 Lrrc20 Gm47595 ENSMUSG00000112710 Gm5424 Ctnna3 ENSMUSG00000062561
1110002J07Rik Gm26576 Ado ENSMUSG00000112619 Gm29774 Gm18636 Ccdc6 Mrln Gm48022 Gm20609 Ipmk Rab36 Bcr Specc1l Gm48148 Lrrc75b Ddt Gstt3 Gm20441 Derl3 Smarcb1 Zfp280b Prmt2 Mcm3ap Ybey
ENSMUSG00000085468 Gm35721 Gm10787 Gm49325 Pwp2 ENSMUSG00000112842 2610008E11Rik Bsg Palm Misp E130317F20Rik Mir6910 Gm17134 Elane Gm26602 Kiss1r R3hdm4 Cnn2 Abca7 Polr2e Gpx4 Apc2 ENSMUSG00000084658 Mex3d Mbd3
Rexo1 Sf3a2 Plekhj1 Slc39a3 Mir5615-2 Mir5615-1 Dohh Gna15 Gm47697 Sirt6 Ankrd24 Zfp938 Nfyb Gm47561 Gm47073 Aldh1l2 Gm47253 ENSMUSG00000111514 Fhl4 Tmem263 Cry1 Abtb3 Prdm4 Syn3 Gm15344
Gnptab Chpt1 Slc17a8 Scyl2 1500026H17Rik Bltp3b Gm5780 Gm47591 Ikbip Apaf1 Gm24119 Tmpo Gm17745 Lta4h Hal Amdhd1 Ntn4 Gm48126 Cradd 2310039L15Rik Nudt4 Gm47669 Gm47719 Gm47718 ENSMUSG00000117008
ENSMUSG00000096486 Btg1 Gm8613 ENSMUSG00000111923 ENSMUSG00000112544 Rassf9 Tmtc2 Gm15663 Acss3 Ptprq Gm29685 Pawr Syt1 Zdhhc17 Gm48851 ENSMUSG00000088553 ENSMUSG00000112246 Gm28592 Gm30262 ENSMUSG00000112706 Glipr1l1 Caps2 Gm22507 Thap2 Zfc3h1
Lgr5 Rab3ip D630029K05Rik Cct2 Cpm Mdm2 Cand1 Hmga2 ENSMUSG00000112716 Gm15910 ENSMUSG00000112871 Gm48435 ENSMUSG00000111926 Tbk1 Avpr1a Ppm1h Usp15 ENSMUSG00000099088 4930503E24Rik Gm30539 Mir546 Shmt2 Nab2 ENSMUSG00000087163 Hsd17b6
ENSMUSG00000093245 Mir677 Baz2a Il23a Gm23241 Zc3h10 Suox Dgka Pym1 Rdh5 Bloc1s1 Gm31793 ENSMUSG00000087111 Selenom ENSMUSG00000087291 ENSMUSG00000098503 ENSMUSG00000098948 Zmat5 Uqcr10 Nipsnap1 Emid1 Gm25142 Gm11963 Xbp1 Dbnl
Pold2 Ykt6 H2az2 ENSMUSG00000086839 Purb Ccm2 Pkd1l1 Sun3 Vwc2 Zpbp Ikzf1 ENSMUSG00000085652 Grb10 Gm22789 Sec61g ENSMUSG00000084347 Gm12023 Vps54 Otx1 ENSMUSG00000085803 Gm12055 Gm20456 Gm24398 Usp34 Gm12064
ENSMUSG00000087085 ENSMUSG00000032985 Pnpt1 Prorsd1 ENSMUSG00000085165 Cpeb4 Gm12108 Stk10 Efcab9 Fgf18 ENSMUSG00000073052 Pank3 ENSMUSG00000087296 Gm12131 Ccng1 ENSMUSG00000058809 Gm12148 ENSMUSG00000045877 Adra1b Gm37312 Lsm11 Nipal4 Snord96a Trim41 Gm12195
Mrnip Gm26542 Gm12200 Zfp879 Zfp454 Zfp2 Clk4 Msantd5l Hnrnpab N4bp3 D930048N14Rik Sec24a Ube2b Gm12204 Cdkl3 ENSMUSG00000093006 Zcchc10 Irf1 Slc22a4 P4ha2 Fnip1 Mir7652 Glra1 Mfap3 Fam114a2
Igtp Zfp692 Or2ak5 Iba57 Gjc2 Guk1 Zfp867 1700007J10Rik Pld6 Med9 Med9os Mir6921 Drg2 ENSMUSG00000081578 Rps13-ps5 Gm12272 Ulk2 Ubb ENSMUSG00000087120 ENSMUSG00000077457 ENSMUSG00000085762 Zfp287 Gm27194 Tvp23b Pmp22
ENSMUSG00000085532 Hs3st3b1 Cox10 ENSMUSG00000087497 Elac2 ENSMUSG00000020548 ENSMUSG00000118601 Tmem238l Tmem220 Ccdc42 Myh10 Ctc1 Per1 Aloxe3 Kcnab3os Kdm6bos Efnb3 Atp1b2 Fxr2 Gm12309 Gm24029 Gm25835 Tnfsf13 ENSMUSG00000081333 Tmem95
Gps2 Acadvl Slc16a11 Bacc1 Psmb6 Mink1 C1qbp Gm22927 Txndc17 4933427D14Rik Gm57849 Slc13a5 ENSMUSG00000086951 Xaf1 Smtnl2 Ube2g1 P2rx5 Trpv3 Cluh Mnt Mir6926 Gm28180 Hic1 Mir132 Mir212
1700016P03Rik Dph1 Rpa1 Smyd4 Serpinf1 Gm12336 Mir22hg Tlcd2 Prpf8 ENSMUSG00000081485 Vps53 Tlcd3a Nxn Bhlha9 Gosr1 ENSMUSG00000087398 Git1 Abhd15 Gm10277 Bltp2 Gm11192 Sarm1 Sebox Poldip2 Vma12
Nlk Ccnq Lyrm9 Gm44787 Gm11199 ENSMUSG00000084969 Mir193a ENSMUSG00000086474 Gm24454 Suz12 5730455P16Rik Psmd11 Cdk5r1 Myo1d 5530401A14Rik Gm38577 Cct6b Zfp830 Nle1 Slfn5 ENSMUSG00000082726 Slfn2 Slfn3 Ccl9 Wfdc21
Heatr6 Hnf1b Tada2a Gm11437 Gm11439 Ints2 Vmp1 Ptrh2 Smg8 ENSMUSG00000096205 ENSMUSG00000099291 ENSMUSG00000104856 ENSMUSG00000098641 ENSMUSG00000104896 ENSMUSG00000098925 ENSMUSG00000105115 Rnf43 Mpo Or4d1 Gm15892 Mrps23 Msi2 C030037D09Rik Trim25 Dgke
ENSMUSG00000077706 ENSMUSG00000083268 Tom1l1 ENSMUSG00000093113 Luc7l3 Mycbpap Mrpl27 Eme1 Samd14 ENSMUSG00000085578 4833417C18Rik Ttll6 Hoxb13 ENSMUSG00000078706 Hoxb9 ENSMUSG00000081249 ENSMUSG00000081860 Osbpl7 Gm11574 Npepps Gm11592 ENSMUSG00000085586 ENSMUSG00000093004 Psmb3 Cwc25
Pgap3 Grb7 Gsdma Wipf2 Cdc6 ENSMUSG00000064491 ENSMUSG00000077285 Gm23451 Smarce1 Krt222 Krtap17-1 Gm52966 ENSMUSG00000086163 Hap1 Acly Cnp Rab5c Psmc3ip Aoc3 G6pc1 Gm25475 Rpl27 Vat1 Tmem106a ENSMUSG00000065820
Arl4d Dhx8 Gm20659 ENSMUSG00000087339 Hrob Fam171a2 Fzd2 Kif18b Mir6931 Nmt1 ENSMUSG00000085360 Plekhm1 Lyzl6 ENSMUSG00000106014 Mettl2 LOC115487808 ENSMUSG00000083465 Taco1 ENSMUSG00000085255 Map3k3 Prr29 Pecam1 Gm11714 ENSMUSG00000059706 Prkca
Gm11656 Axin2 ENSMUSG00000086733 Prkar1a ENSMUSG00000087393 Abca5 ENSMUSG00000085324 Cog1 Mtnap1 Vcf1 Gm11736 4932435O22Rik Rpl38 Ttyh2 Nherf1 Nat9 Slc38a12 Fads6 Mir3968 Armc7 Slc25a19 Llgl2 Myo15b Erln Mrpl38
Evpl Ubald2 Sphk1 Ube2o Mxra7 Tmc6 Gm11724 Syngr2 Gm20708 Birc5 Usp36 Lgals3bp C1qtnf1 Gm11747 Gm11752 Gaa Card14 Rptor Rptoros Baiap2 Gm11767 Slc38a10 ENSMUSG00000085636 ENSMUSG00000043993 Bahcc1
Actg1 ENSMUSG00000093264 Mir6935 Nploc4 Tspan10 ENSMUSG00000084983 Pycr1 ENSMUSG00000053613 Hmga1b Gps1 Rfng Dus1l Ccdc57 Csnk1d Foxk2 Wdr45b Rab40b Dnmt3aos Efr3b Dnajc27 Gm6682 ENSMUSG00000112404 Apob ENSMUSG00000111889 Slc7a15
Laptm4a Smc6 Vsnl1 4930511A02Rik Mycn Ddx1 Gm36372 Lpin1 E2f6 Rock2 Slc66a3 Nol10 ENSMUSG00000114024 Cpsf3 ENSMUSG00000062352 Iah1 ENSMUSG00000066553 Kidins220 ENSMUSG00000113774 Gm17746 Colec11 Rps7 Tmem18 Acp1 Gm32443
Gm29542 Dus4l Cog5 ENSMUSG00000112171 Gm18726 Sypl1 4933406C10Rik Gm24922 F730043M19Rik Hdac9 ENSMUSG00000113792 Gm48264 Bzw2 Ankmy2 Lrrc72 Arl4a Arl4aos Immp2l Gm47375 Gm47371 Pnpla8 Gm47096 Gm48181 Hectd1 Egln3
1700104L18Rik Sptssa Eapp Mbip ENSMUSG00000066491 ENSMUSG00000086372 Foxa1 Pnn Mia2 Prpf39 Mgat2 Rpl36al 9330151L19Rik Gm49383 Dnaaf2 Nemf ENSMUSG00000099250 ENSMUSG00000105145 ENSMUSG00000105398 ENSMUSG00000052673 5830428M24Rik Vcpkmt Sos2 Atl1 Map4k5
Gm6316 F730035M05Rik ENSMUSG00000113302 Actr10 Psma3 Jkamp L3hypdh Dhrs7 Trmt5 Slc38a6 Gm8075 Hif1a Ppp2r5e Wdr89 Zbtb1 Rab15 Tmem229b Vti1b Gm47752 Med6 Papln Numb Acot1 Acot5 Dnal1
Zfp410 Gm47484 Bbof1 Rnf113a2 Vsx2 Abcd4 Vrtn Ltbp2 Pgf Nek9 Fos Ift43 Gstz1 Pomt2 Tmed8 Samd15 Ism2 Gm48806 Sptlc2 Snw1 Gtf2a1 Galc Gm47439 Gm40893 Gm47138
1700064M15Rik ENSMUSG00000113268 Nrde2 Gm40557 Gm48382 Trip11 ENSMUSG00000093579 Fam181a ENSMUSG00000055271 Serpina10 Serpina1c ENSMUSG00000093356 Serpina3g Serpina3i Serpina3k Gm47650 ENSMUSG00000088789 Mir3069 Glrx5 ENSMUSG00000113722 Tunar Bdkrb2 Bdkrb1 Gm16087 Gm16084
Ccdc85c Cyp46a1 Eml1 Slc25a29 Slc25a47 Begain ENSMUSG00000098709 Mir3071 Mir136 Gm34667 Gm47187 Gm19605 Wdr20 Mok 4921507G05Rik Rps19-ps6 Ankrd9 Gm266 5033406O09Rik ENSMUSG00000113088 Mir3073a Mir3073b Mir203 A530016L24Rik Mir6939
ENSMUSG00000103898 Pacs2 ENSMUSG00000104218 Gm37961 Ighv9-4 ENSMUSG00000094787 Dnah11 ENSMUSG00000113546 ENSMUSG00000088797 Gm4900 Gm9616 Gm48838 Asb13 ENSMUSG00000110055 Akr1c18 Akr1c13 Pfkp Gm8725 ENSMUSG00000113412 Gtpbp4 ENSMUSG00000097009 Ero1b Gpr137b-ps Gm18856 Gm48096
AW209491 Gli3 ENSMUSG00000097806 ENSMUSG00000087872 Gm48503 Cdk13 Gm18362 Yae1d1 Gpr141 Gm47721 Or2b28 Zkscan3 ENSMUSG00000082396 H1f5 H2bc12 H2ac12 ENSMUSG00000104608 H2bc11 Gm48489 Abt1 ENSMUSG00000104750 H4c8 Gm11335 H2ac10 H3c7
H1f3 H2bc7 H2ac7 ENSMUSG00000105924 Slc17a3 Slc17a1 Dcdc2a Prl6a1 ENSMUSG00000089749 Rps18-ps5 ENSMUSG00000113216 Mboat1 Gm11369 A530084C06Rik D930007J09Rik Gm47662 Serpinb9 ENSMUSG00000113726 Serpinb9g Serpinb6c 1110046J04Rik Bphl Gm47065 Gm47127 Gm47157
Prpf4b ENSMUSG00000113170 Gm48706 Ppp1r3g Fars2 Lyrm4 Nrn1 ENSMUSG00000114329 Gm47730 ENSMUSG00000100932 Gm29458 Gm47732 Gm47734 Bmp6 ENSMUSG00000114866 ENSMUSG00000114491 Gm47067 ENSMUSG00000114662 ENSMUSG00000114723 Rps17-ps1 ENSMUSG00000114247 Gm17364 Gm48570 Gm5082 Adtrp
Gm47125 Phactr1 Gfod1 Gm47683 ENSMUSG00000112983 Gm27007 Gm34276 ENSMUSG00000089211 Gm47460 E030046B03Rik Nhlrc1 Tpmt Rnf144b ENSMUSG00000114810 ENSMUSG00000095214 Fam120a Tes3-ps Ecm2 Gm47554 Gm32834 Cks2 ENSMUSG00000113399 Sptlc1 Msx2 ENSMUSG00000089341
ENSMUSG00000086567 Arl10 Higd2a Nop16 Uimc1 Mxd3 Dbn1 Ddx41 ENSMUSG00000114633 Tmed9 Macroh2a1 Gm25148 Gm48441 Gkap1 ENSMUSG00000097399 Mir7-1 Naa35 Tut7 ENSMUSG00000114354 Gm48396 Gm48488 Gm35333 Ctla2b Gm49392 Ctla2a
Gm49391 Gm3325 Zfp1008 ENSMUSG00000095020 Fbp1 Gm47584 Gm47586 ENSMUSG00000089854 ENSMUSG00000113459 Cdc14b 1810034E14Rik Prxl2c Uqcrb Ramacl Zfp455 Gm17039 Gm28044 Zfp953 Zfp748 9430065F17Rik Zfp729b Zfp738 Gm9625 Ube2ql1 Gm36529
Lpcat1 Slc12a7 ENSMUSG00000080966 Exoc3 Zfp825 Gm49763 Glrx ENSMUSG00000081816 Rfesd Nr2f1os ENSMUSG00000043889 ENSMUSG00000092650 Mef2c Ccnh Gm47636 Rps23 Gm29540 Ssbp2 Gm22778 Acot12 4833422C13Rik Spz1 Mtx3 Ap3b1 Gm9776
Gm48287 Wdr41 Poc5 Gcnt4 Gm48609 Gfm2 Nsa2 Hexb Gm41030 Rps18-ps4 Gm34388 Ankra2 Utp15 Foxd1 ENSMUSG00000092116 ENSMUSG00000062461 ENSMUSG00000103545 Serf1 ENSMUSG00000097022 Cenph Gm2534 Gm41043 Srek1 Nln Adamts6
ENSMUSG00000114422 Lrrc70 Kif2a 3830408C21Rik Zswim6 Ercc8 Ndufaf2 ENSMUSG00000114607 ENSMUSG00000114307 Gm48547 Gm15286 Map3k1 Gm15322 Ankrd55 Gm48879 Gm47850 Plpp1 Mtrex Dhx29 Ccno ENSMUSG00000074650 Gm47479 Gm47040 Gm18945 Gm17509
Paip1 4833420G17Rik Nim1k ENSMUSG00000114369 Tcstv4 Gm8396 Dnase1l3 Pxk Fam107a Gm15913 Psmd6 Gm48857 Il3ra Nek10 ENSMUSG00000084722 Nr1d2 ENSMUSG00000035129 Gm48283 Nudt13 Dnajc9 Ndst2 Camk2g Gm30108 Gm37590 ENSMUSG00000114967
Kcnma1 Rps24 ENSMUSG00000089887 Gm47907 Mir3075 Anxa11 Crb1-ps Il17rd Arhgef3 Ccdc66 ENSMUSG00000088682 Gm48005 Tkt Rft1 Itih3 Nek4 ENSMUSG00000077212 Gm24916 Pbrm1 Gnl3 Stab1 Nisch Gm49309 Gm49084 3425401B19Rik
Gm28651 Gm49129 Anxa8 Rpl23a-ps3 Gprin2 Glud1 Shld2 Fam25a Gm17110 Gm49024 Sh2d4b Prxl2a Mat1a Sftpd ENSMUSG00000090389 Gm17173 Txndc16 Gpr137c Ero1a Psmc6 Gnpnat1 ENSMUSG00000088769 Gm37257 Ubb-ps Gm48912
4933425B07Rik Gm49319 Gm48958 Mir378c Gm49190 Lgals3 Dlgap5 ENSMUSG00000062081 Gm49153 Gm36146 Or4k5 Or4q3 Ttc5 Gm48938 Tep1 Gm26782 Osgep Apex1 Ang2 ENSMUSG00000104658 Traj27 Haus4 Mir686 Zfhx2 Dhrs4
Emc9 Rnf31 Psme2 Gm49378 Tgm1 Rabggta Adcy4 Nynrin ENSMUSG00000089840 Ift88 Spata13 ENSMUSG00000115627 Ebpl ENSMUSG00000098914 ENSMUSG00000102151 Serpine3 Ctsb Neil2 Gm4151 Gm5463 Mtmr9 Sox7 Rp1l1 Extl3 Gm41177
ENSMUSG00000114878 Scara3 Ephx2 Trim35 1700001G11Rik ENSMUSG00000057913 ENSMUSG00000098365 Dock5 ENSMUSG00000114396 Chmp7 Tnfrsf10b Rhobtb2 ENSMUSG00000114446 Ccar2 Pdlim2 Ppp3cc Phyhip Sftpc Reep4 Hr Gm16549 Rb1 Sucla2 Gm6986 Esd
Lrrc63 Cpb2 Zc3h13 ENSMUSG00000115143 Gm48968 Akap11 Naa16 Kbtbd7 Kbtbd6 Sugt1 Gm49062 Gm48929 Gm10110 Gm9721 Gm48994 Gm41230 ENSMUSG00000115366 Gm22970 Klf12 Gm49237 Tbc1d4 Commd6 ENSMUSG00000088971 Mir5130 Kctd12
Scel Rbm26 ENSMUSG00000115548 Spry2 Slitrk5 Tpm3-rs7 Mir18 Mir19a Mir17 Mir17hg Dct Tgds 1700044C05Rik Mir6391 Gm20167 Farp1 Stk24 ENSMUSG00000115652 Ggact 4930594M22Rik Tmtc4 Ghr Fbxo4 Rpl37 Gm10250
Fyb1 Gm37743 Gm24144 Slc1a3 Lmbrd2 Skp2 Agxt2 Gm17044 C1qtnf3 Adamts12 ENSMUSG00000115441 Gm49240 1810049J17Rik Drosha 6030458C11Rik Cdh9 Acot10 Cdh18 ENSMUSG00000094031 Zfp622 Ankrd33b Gm49300 Ropn1l Gm49208 Marchf6
Sdc2 ENSMUSG00000115140 Mtdh Rpl30 ENSMUSG00000115685 Gm49188 Rida Pop1 Osr2 BC048602 Vps13b Ywhaz Gm49282 Gm41300 Gm34529 Gm22353 Gm49312 2310043O21Rik Fzd6 Slc25a32 Dcaf13 Rims2 Dcstamp Dpys Lrp12
Gm49438 Ebag9 Gm19303 Utp23 Rad21 Gm48926 Gm23200 Mir28c Gm5215 ENSMUSG00000115477 Col14a1 Gm49257 Mtbp Mrpl13 Gm49211 Derl1 Sack1a Zhx1 Gm29394 Gm24041 Gm2682 Gm49498 Pvt1 ENSMUSG00000098998 Tg
Gm17140 ENSMUSG00000116289 1700012I11Rik Khdrbs3 Gm22519 ENSMUSG00000104552 ENSMUSG00000115868 Trappc9 ENSMUSG00000115693 Gm19811 Dennd3 Gm6569 Gm7935 Arc Gm28069 Gsdmd Mroh6 Naprt Gfus Zfp707 ENSMUSG00000088128 Gpaa1 Sharpin Maf1 Dgat1
Fbxl6 Slc52a2 Adck5 Cpsf1 Vps28 Ppp1r16a Gpt Lrrc14 Recql4 Lrrc24 Zfp647 1110038F14Rik Mb Apol6 1700109K24Rik Rbfox2 Gm36245 Apol10c-ps Apol8 Gm22107 Txn2 Ift27 Gm49694 ENSMUSG00000115854 Card10
Sh3bp1 Gm49510 ENSMUSG00000084864 Pdxp H1f0 Gm49544 Galr3 Ankrd54 Polr2f 1700088E04Rik Tomm22 Gm16575 Sun2 Gm16576 Cbx6 Npcd ENSMUSG00000116125 ENSMUSG00000088219 Atf4 Rps19bp1 Gm31369 Gm23220 Tnrc6b Gm49512 Mchr1
L3mbtl2 Chadl Gm49476 Xrcc6 Desi1 Snu13 Ccdc134 Cyp2d22 ENSMUSG00000098867 ENSMUSG00000118516 Nup50 Upk3a Gm49523 Gm49539 Gramd4 Cerk ENSMUSG00000086424 Mapk11 Cimap1b Cpt1b Mapk8ip2 ENSMUSG00000118456 ENSMUSG00000078847 Cpne8 ENSMUSG00000067870
ENSMUSG00000067869 Zcrb1 Pphln1 Prickle1 ENSMUSG00000116237 Pus7l Irak4 Tmem117 Gm49173 Gm17546 ENSMUSG00000092978 D030018L15Rik Slc38a1 Rpap3 Endou Tmem106c Snora2b Gm29331 Adcy6 Wnt10b Prkag1 Kmt2d Rhebl1 Tuba1a Gm49450
Spats2 Kcnh3 Mcrs1 1700120C14Rik Fmnl3 ENSMUSG00000077443 Tmt1a Letmd1 ENSMUSG00000097827 Dazap2 ENSMUSG00000097093 Slc4a8 ENSMUSG00000115912 Acvrl1 Atg101 Mir1941 ENSMUSG00000105682 Itgb7 Map3k12 Hoxc5 Mir615 Gm10830 ENSMUSG00000101356 Gm49482 Zfp385a
Mir6963 Pde1b ENSMUSG00000115819 Trap1 Glis2 Pam16 Coro7 Nmral1 Smim22 Ppl Eef2kmt Usp7 Hapstr1 Atf7ip2 Gm1600 Nubp1 Clec16a Rmi2 ENSMUSG00000093897 Rsl1d1 ENSMUSG00000085732 Gm9961 Cpped1 Gm33155 Parn
Ntan1 ENSMUSG00000099314 Cep20 Mzt2 Dnm1l Gm6440 Ccdc116 Ydjc Tmem191 Snap29 Pi4ka Thap7 Gm49785 P2rx6 Lrrc74b Scarf2 Ess2 Dgcr6 Prodh Zdhhc8 Cdc45 Ufd1 2510002D24Rik Gm28539 Klhl6
Map6d1 ENSMUSG00000116913 Parl Dvl3 Ap2m1 Abcf3 Gm15760 Camk2n2 Gm4462 Fam131a Chrd Thpo ENSMUSG00000116922 Gm49750 Vps8 2510009E07Rik Gm49607 Tmem41a Tra2b Ahsg Gm6493 Gm26447 Gm24201 Gm24616 Snora81
ENSMUSG00000104599 Rfc4 ENSMUSG00000116733 C730014E05Rik Masp1 Gm49516 Gm18896 AU015336 P3h2 ENSMUSG00000089705 Atp13a4 Hes1 Gp5 Tmem44 ENSMUSG00000116570 Gm25375 ENSMUSG00000087605 Acap2 Ppp1r2 Apod Gm49736 Bdh1 Dlg1 Gm24879 Gm15703
Pigz Gm49731 Slc51a Muc4 Gm26769 Fyttd1 n-R5s33 Muc13 Umps Kalrn Ccdc14 1700119H24Rik Sema5b ENSMUSG00000052192 Parp9 Dtx3l Kpna1 ENSMUSG00000093822 Hgd Ndufb4 Fstl1 ENSMUSG00000083405 Cox17 ENSMUSG00000095464 Adprh
ENSMUSG00000097576 Cd80 Timmdc1 B4galt4 Upk1b Igsf11 Gm15713 Naa50 Usf3 Cfap44 Mir3081 Rmp64 Gm49585 Phldb2 Nectin3 Gm17900 Retnlb Gm18694 ENSMUSG00000022639 1700116B05Rik Cblb Gm25723 Senp7 ENSMUSG00000116999 Tfg
Tmem45a Gm15839 Tomm70a Cpox Gm26019 1700022E09Rik Riox2 Crybg3 Nsun3 Epha3 Gm9584 Gbe1 Robo2 ENSMUSG00000050299 Gm38071 Cxadr ENSMUSG00000116674 ENSMUSG00000115469 Cyyr1 Adamts5 Cct8 B130034C11Rik Map3k7cl ENSMUSG00000116885 Sod1
Hunk Eva1c A930006K02Rik Gm49626 Gm49625 Ifnar1 Atp5po ENSMUSG00000087190 Mrps6 Slc5a3 Gm49711 Gm49722 ENSMUSG00000097139 Gm49725 Setd4 ENSMUSG00000097768 Morc3 ENSMUSG00000116927 Ttc3 Gm41505 Erg Sh3bgr Bace2 Gm4829 Scaf8
Gm21926 Gm49797 Tiam2 Gm41517 Zdhhc14 Serac1 Gtf2h5 Fbl-ps2 Tulp4 Dynlt1b Dynlt1f Ezr Gm49717 Rsph3b Gm49719 Ccr6 ENSMUSG00000116860 1700010I14Rik 6530411M01Rik Gm49808 Qki Gm49962 ENSMUSG00000117061 Mrpl18 Tcp1
ENSMUSG00000064637 Acat2 Tcte2 Gm49936 Dact2 Gm34510 4930474M22Rik Phf10 Dll1 ENSMUSG00000116718 Psmb1 Prdm9 4933401D09Rik Gm6712 Riok2 Gm53028 Gm5492 Vmn1r236 ENSMUSG00000076137 Zfp52 9330136K24Rik ENSMUSG00000117013 Zfp943 Zfp942 Zfp947
Zscan10 Prss32 ENSMUSG00000117488 Prss30 Prss22 Pdpk1 D330041H03Rik Dnase1l2 Pgp Caskin1 Rab26 ENSMUSG00000117423 Tsc2 Nthl1 Tbl3 Hs3st6 Tekt4 ENSMUSG00000117577 Antkmt Metrn Mir3082 Rhbdl1 ENSMUSG00000049124 Gm50007 ENSMUSG00000118107
Kifc5b Bak1 Gm50295 Smim29 ENSMUSG00000116884 Gm49741 ENSMUSG00000086485 Anks1 Gm49802 Scube3 Gm49874 Pnpla1 Pnpla1os Srsf3 Gm16196 Cdkn1a ENSMUSG00000067575 Ppil1 Gm50068 ENSMUSG00000117592 Gm50218 Pde9a Wdr4 Gm38099 Cryaa
Sik1 Gm30571 Ephx3 Brd4 Gm26549 Zfp799 ENSMUSG00000117373 Gm7059 Cyp4f41-ps Zfp472 Zfp563 ENSMUSG00000089189 BC051226 Gm50037 H2-K2 Slc39a7 Rxrb Gm20427 Tap1 Psmb9 Psmb8 ENSMUSG00000081512 Pbx2 Rnf5 Agpat1
Cyp21a1 Nelfe Skic2 Zbtb12 Snord52 Lsm2 ENSMUSG00000073415 Msh5 Clic1 Mpig6b Ly6g6c Gm23442 Ddx39b Gm25128 Mir8094 H2-Q4 ENSMUSG00000079505 H2-Q7 Gm52987 ENSMUSG00000093921 ENSMUSG00000098716 ENSMUSG00000049832 Abcf1 H2-T24 2410017I17Rik
H2-T7 Trim39 Trim26 Gm25973 Gm9577 Pla2g7 Slc25a27 Cyp39a1 Enpp5 Gm25008 Slc22a7 Ttbk1 Ppp2r5d ENSMUSG00000084572 Taf8 Frs3 Gm21981 Mdfi Lrfn2 Dazl Pot1b Yju2 Gm16712 Mir7b A230051N06Rik
Fem1a Ticam1 Uhrf1 Mir6977 Tincr Catsperd Ranbp3 Ndufa11 Vmac Nrtn Mllt1 Alkbh7 Nudt12os Fer A930002H24Rik Rab31 Gm49871 Ankrd12 Gm49933 Gm18961 Ptprm Epb41l3 2410021H03Rik ENSMUSG00000117053 Dlgap1
Gm4707 Wdr43 ENSMUSG00000117637 Alk Lbh Gm25406 Galnt14 Gm4948 Gm18068 Xdh Srd5a2 Spast ENSMUSG00000117187 Yipf4 Birc6 ENSMUSG00000066958 Gm18366 ENSMUSG00000092979 Fez2 Heatr5b Gpatch11 Eif2ak2 Gm17315 Rmdn2 Gm49984
Gemin6 ENSMUSG00000117375 Cdkl4 Eml4 Haao Gm37549 Gm49967 ENSMUSG00000071036 Epas1 Mcfd2 Ttc7 4833418N02Rik Msh6 Fbxo11 Gm15404 Gm9665 Bambi ENSMUSG00000073647 Gm34804 Gm50081 Mkx ENSMUSG00000117356 Gm18763 Ccny Gm50080
Usp14 Esco1 Gata6os Mir1901 ENSMUSG00000097440 Gm15956 Lama3 Gm29200 Gm49970 ENSMUSG00000117536 ENSMUSG00000053740 Ss18 Kctd1 Dsc3 Dsc2 Dsc1 Dsg1a Nol4 Zscan30 Rmp24 ENSMUSG00000095437 Syt4 Sap130 Wdr33 Sft2d3
ENSMUSG00000117650 Bin1 ENSMUSG00000097413 ENSMUSG00000109232 Tex51 Mir6361 Etf1 Gm22200 ENSMUSG00000117727 Snhg4 Snora74a ENSMUSG00000104863 Matr3 Paip2 Gm50163 Dnajc18 ENSMUSG00000091842 Cxxc5 ENSMUSG00000100320 Pfdn1 Eif4ebp3 Tmco6 Ndufa2 Ik Pcdhb13
Pcdhb15 Gm26672 Pcdhga11 Diaph1 Fchsd1 Pcdh1 Dele1 1700086O06Rik Pcdh12 Rnf14 Gm23205 ENSMUSG00000083766 ENSMUSG00000085289 Gm50397 Prelid2 Rbm27 Gm4013 ENSMUSG00000092935 ENSMUSG00000099024 Ppp2r2b ENSMUSG00000048188 ENSMUSG00000117792 Dpysl3 Eif3j2 ENSMUSG00000093208
Spink6 ENSMUSG00000117919 ENSMUSG00000118074 ENSMUSG00000088804 Fem1c ENSMUSG00000117780 Ap3s1 Atg12 Commd10 ENSMUSG00000117588 Hspe1-rs1 ENSMUSG00000093158 Gm49975 Eno1b Ppic Cep120 Csnk1g3 Gm50361 9330117O12Rik Zfp608 Gm4221 Gm8614 ENSMUSG00000118141 ENSMUSG00000092866 Marchf3
Iigp1c Iigp1 Rbm22 Mir7220 Pdgfrb Csnk1a1 Mir145a Grpel2 1500015A07Rik Gm26972 Atp8b1 Gm50352 ENSMUSG00000118017 Ccbe1 Gm15958 Pmaip1 Chmp1b Gm50169 Mppe1 Afg3l2 Cep192 4930549G23Rik Rnmt Mims1 Mc2r
Dynap 4930503L19Rik Stard6 Gm18963 Mapk4 Gm9925 Myo5b ENSMUSG00000076229 ENSMUSG00000117754 9030625G05Rik BC031181 Gm50313 Hdhd2 Epg5 Gm18978 ENSMUSG00000117813 Rbfaos Gm50424 Mir5127 ENSMUSG00000117842 ENSMUSG00000118225 Gm37216 Cd226 Gm50204 Eif3s6-ps2
1700030N03Rik Cpt1a Gm48683 Ppp6r3 Lrp5 1810055G02Rik Gm36608 Chka ENSMUSG00000082848 Unc93b1 Gstp1 Tmem134 Ptprcap Rps6kb2 Tbc1d10c Ppp1ca Gm50230 Ankrd13d Kdm2a Top6bl Gm21844 Rbm14 Gm21992 Actn3 Zdhhc24
Peli3 Rab1b AI837181 Ccdc85b Efemp2 Cfl1 Snx32 Kat5 Gm50315 Neat1 Dpf2 Gm42067 Snx15 Gpha2 Men1 Sf1 ENSMUSG00000079467 Rps6ka4 Dnajc4 Macrod1 Gm54798 Flrt1 ENSMUSG00000095690 Mir6991 Lgals12
Slc22a19 Slc22a28 Slc22a30 Tmem179b Gm50139 Lrrn4cl Uqcc3 Mta2 Asrgl1 ENSMUSG00000024658 Fth1 Fads3 ENSMUSG00000064032 2210404E10Rik Vps37c ENSMUSG00000101264 AW112010 Gm6501 Mpeg1 Or5b94 Keg1 Tle4 Prune2 Gcnt1 Pcsk5
Gm22880 Ostf1 Nmrk1 Carnmt1 Gm52981 Gm50136 ENSMUSG00000051255 Pabir1 Zng1 Gm24252 Pum3 D930032P07Rik Glis3 ENSMUSG00000090737 Plpp6 Spata6l Cdc37l1 Insl6 Cd274 Uhrf2 Prkg1 Minpp1 Atad1 Pten Rnls
Lipm Ankrd22 ENSMUSG00000098670 Mir107 Gm32081 Ppp1r3c Gm50112 Cpeb3 Ide ENSMUSG00000089397 Exoc6 Rbp4 Slc35g1 Noc3l Cyp2c52-ps Cyp2c65 Cyp2c68 Cyp2c69 Cyp2c70 Aldh18a1 Gm27042 Ccnj Zfp518a Mir8092 Pik3ap1
ENSMUSG00000044065 Frat2 Zdhhc16 Exosc1 Mms19 Ubtd1 Ankrd2 Hoga1 Pi4k2a Golga7b Pyroxd2 Slc25a28 BC037704 Entpd7 ENSMUSG00000025194 Cpn1 Cyp2c23 Bloc1s2 Scd3 Gm50323 ENSMUSG00000117958 Mir5114 Scd4 Sec31b Hif1an
4930414N06Rik Npm3 Gm15491 Oga Gm50306 Psd Mir146b ENSMUSG00000118040 Gm6967 Gm50431 Gsto2 Rpl13a-ps1 Gm45352 Sorcs1 Add3 Smndc1 ENSMUSG00000117768 Gpam ENSMUSG00000118099 Mir6715 Plekhs1 Gm32441 Afap1l2 Gm50270 6720468P15Rik
Gfra1 Mir3086 Gm50440 ENSMUSG00000053117 Prdx3 Csf2ra Nmt2 Gm22005 Acbd7 Suv39h2 Prpf18 ENSMUSG00000086430 Nudt5 Cdc123 Sec61a2 ENSMUSG00000085818 Usp6nl Taf3 Atp5f1c Kin Mir297a-3 Gm13264 Gm26478 Gm37851 Ankrd16
Fbh1 Pter ENSMUSG00000083305 ENSMUSG00000104106 Gm13330 ENSMUSG00000086340 Mir7655 Msrb2 4921504E06Rik Gm13377 Abi1 Gm13422 Hnmt Il1f10 Psd4 Gm13415 Gm27193 ENSMUSG00000093190 Zmynd19 Nrarp Grin1os Dpp7 Entpd2 Abca2 Paxx
